Cav2
Mus musculus, miEAA, miRTarBase mature

microRNAs (6):
mmu-miR-190a-5p, mmu-miR-297a-5p, mmu-miR-29a-3p, mmu-miR-29b-3p, mmu-miR-29c-3p, mmu-miR-324-3p
